Disease: Pain in lower limb
Species: Homo sapiens
Database: DisGeNET, all sources
UMLS: C0023222
Class: Sign or Symptom

Score 0.1 to 0.3 (9):
- MT-ATP6 (mitochondrially encoded ATP synthase 6)
- MT-TK (mitochondrially encoded tRNA lysine)
- PHEX (phosphate regulating endopeptidase X-linked)
- ALDH18A1 (aldehyde dehydrogenase 18 family member A1)
- SPG7 (SPG7 matrix AAA peptidase subunit, paraplegin)
- TGFB1 (transforming growth factor beta 1)
- PRKRA (protein activator of interferon induced protein kinase EIF2AK2)
- MYOT (myotilin)
- ERLIN1 (ER lipid raft associated 1)

Score below 0.1, mostly text-mined (22):
NARS1, SPNS1, CNTN3, IL6, SMCP, SMS, ZNF35, MOCOS, ZC4H2, RSS, STS, LBP, AMH, COMT, MEFV, MME, PIK3CA, SPINK1, TWIST1, CBX1, SMUG1, BLOC1S2
